Organism: Homo sapiens
Source: miEAA, miRTarBase mature

microRNAs (2):
- hsa-miR-16-5p
- hsa-miR-320a-3p

microRNA set: NOC4L
